GO term: structural constituent of nuclear pore
Species: Saccharomyces cerevisiae S288C
Database: Gene Ontology annotations
Description: The action of a molecule that contributes to the structural integrity of the nuclear pore complex, a protein-lined channel in the nuclear envelope that allows the transfer of macromolecules.
Identifier: GO:0017056
Synonyms: nucleocytoplasmic transporter activity
Parent terms: is a structural molecule activity
Aspect: molecular function
Evidence codes: IBA biological aspect of ancestor; IC inferred by curator; IDA direct assay; IEA electronic annotation; IGI genetic interaction; IMP mutant phenotype; IPI physical interaction

Genes annotated directly (29):
- ASM4 (FG-nucleoporin ASM4): enables, IPI with KAP95 PMID:17418788; IBA; IEA
- MLP1 (Mlp1p): enables, IBA
- MLP2 (Mlp2p): enables, IBA
- NDC1 (Ndc1p): enables, IGI with POM152 PMID:16682526
- NIC96 (linker nucleoporin NIC96): enables, IMP PMID:18206968; IEA; IBA
- NSP1 (FG-nucleoporin NSP1): enables, IPI with KAP123 PMID:12169684; IPI with KAP95 PMID:17418788; IDA PMID:19098896; IPI with NTF2 PMID:19098896; 4 more
- NUP1 (FG-nucleoporin NUP1): enables, IPI with KAP122 PMID:10525531; IPI with KAP95 PMID:12917401; IMP PMID:17418788; IPI with KAP95 PMID:17418788; 1 more
- NUP100 (FG-nucleoporin NUP100): enables, IPI with KAP95 PMID:12917401; IMP PMID:17418788; IPI with NUP100 PMID:17418788; IPI with NUP42 PMID:17418788; 11 more
- NUP116 (FG-nucleoporin NUP116): enables, IGI with KAP104 PMID:11387327; IGI with KAP123 PMID:11387327; IGI with MSN5 PMID:11387327; IGI with SXM1 PMID:11387327; 20 more
- NUP120 (Nup120p): enables, IMP PMID:22331846; IBA
- NUP133 (Nup133p): enables, IMP PMID:22331846; IEA; IBA
- NUP145 (nucleocytoplasmic transporter NUP145): enables, IPI with NUP100 PMID:17418788; IPI with NUP42 PMID:17418788; IPI with NUP145 PMID:17418788; IPI with NUP49 PMID:17418788; 7 more
- NUP157 (Nup157p): enables, IGI with NUP170 PMID:19414608; IEA; IBA
- NUP159 (FG-nucleoporin NUP159): enables, IPI with KAP95 PMID:17418788; IBA
- NUP170 (Nup170p): enables, IMP PMID:12509452; IMP PMID:17418788; IMP PMID:19414606; IGI with NUP157 PMID:19414608; 3 more
- NUP188 (Nup188p): enables, IGI with POM34 PMID:16361228; IGI with POM152 PMID:8682855; IEA; IBA
- NUP192 (Nup192p): enables, IMP PMID:10428845; IBA
- NUP2 (nucleoporin NUP2): enables, IPI with KAP122 PMID:10525531; IPI with SRP1 PMID:11046143; IGI with GSP1 PMID:11387327; IGI with KAP95 PMID:11387327; 3 more
- NUP42 (FG-nucleoporin NUP42): enables, IGI with KAP123 PMID:11387327; IGI with MSN5 PMID:11387327; IGI with CRM1 PMID:11387327; IGI with GSP1 PMID:11387327; 11 more
- NUP49 (FG-nucleoporin NUP49): enables, IGI with KAP123 PMID:11387327; IGI with MSN5 PMID:11387327; IGI with CRM1 PMID:11387327; IGI with GSP1 PMID:11387327; 13 more
- NUP53 (FG-nucleoporin NUP53): enables, IPI with KAP95 PMID:17418788; IPI with PSE1 PMID:9864357; IBA; IEA
- NUP57 (FG-nucleoporin NUP57): enables, IGI with KAP123 PMID:11387327; IGI with MSN5 PMID:11387327; IGI with SXM1 PMID:11387327; IGI with CRM1 PMID:11387327; 15 more
- NUP60 (FG-nucleoporin NUP60): enables, IGI with KAP123 PMID:11387327; IGI with GSP1 PMID:11387327; IGI with KAP95 PMID:11387327; IMP PMID:17418788; 3 more
- NUP82 (linker nucleoporin NUP82): enables, IC PMID:18046406; IEA
- NUP84 (Nup84p): enables, IMP PMID:22331846; IEA; IBA
- NUP85 (Nup85p): enables, IMP PMID:22331846; IBA
- POM152 (Pom152p): enables, IGI with NDC1 PMID:16682526; IEA
- POM34 (Pom34p): enables, IC PMID:10684247
- SEH1 (Seh1p): enables, IC PMID:11823431
